Phenotype: Hypnopompic hallucination
Species: Homo sapiens
Database: Human Phenotype Ontology gene annotations
Description: Hallucinations occurring during the transition from sleep to wakefulness.
Identifier: HP:0006896
Synonyms: Hallucinations while awaking
Parent terms: is a Sleep related hallucination; is a Abnormal transition from wakefulness to sleep

Genes with this phenotype in their diseases (8):
- CTSH (cathepsin H): Narcolepsy type 1 (ORPHA:2073, frequent)
- HCRT (hypocretin neuropeptide precursor): narcolepsy 1 (OMIM:161400); Narcolepsy type 1 (ORPHA:2073, frequent)
- HLA-DQB1 (major histocompatibility complex, class II, DQ beta 1): Narcolepsy type 1 (ORPHA:2073, frequent)
- HLA-DRB1 (major histocompatibility complex, class II, DR beta 1): Narcolepsy type 1 (ORPHA:2073, frequent)
- MOG (myelin oligodendrocyte glycoprotein): Narcolepsy type 1 (ORPHA:2073, frequent)
- P2RY11 (purinergic receptor P2Y11): Narcolepsy type 1 (ORPHA:2073, frequent)
- TNFSF4 (TNF superfamily member 4): Narcolepsy type 1 (ORPHA:2073, frequent)
- ZNF365 (zinc finger protein 365): Narcolepsy type 1 (ORPHA:2073, frequent)
